# Zfp791

Organism: Mus musculus
Source: miEAA, miRTarBase mature

microRNAs (3):
- mmu-miR-1199-5p
- mmu-miR-1843b-5p
- mmu-miR-1896
